Phenotype: spores sensitive to acetone
Species: Schizosaccharomyces pombe
Database: PomBase single-locus phenotype annotations
Description: A cell phenotype in which spores germinate to a lower extent than wild type following exposure to acetone.
Identifier: FYPO:0003846
Parent terms: is a abnormal cell phenotype

Genes whose perturbation gives this phenotype (3):
- lcf2 (long-chain-fatty-acid-CoA ligase): lcf2delta (deletion, cell growth assay) PMID:24727291
- mcl1 (DNA polymerase alpha accessory factor Mcl1): mcl1delta (deletion, microscopy) PMID:24727291
- php3 (CCAAT-binding factor complex subunit Php3): php3delta (deletion, microscopy) PMID:24727291
